Gene set: PE(18:4(6Z,9Z,12Z,15Z)/24:1(15Z))
Species: Homo sapiens
Database: Harmonizome dataset HMDB Metabolites of Enzymes
Link: http://www.hmdb.ca/metabolites/HMDB09212
Set type: metabolite
Association: protein-metabolite associations by manual literature curation
Measurement: association by literature curation

Genes (42):
PLA2G6 ATP8B1 ATP10D ATP10A PEBP1 ATP11A ATP10B PLD4 PLA2G4A PEMT ATP8B4 PLA2G12B PLSCR4 PLSCR1 PEBP4 PLTP ATP8A1 PLA2G2F PLA2G10 ATP9A PLD2 SELENOI ATP11B PLSCR3 PLA2G3
PLSCR2 ATP8A2 PLA2G4B PLA2G2E PISD ABHD4 CEPT1 PLSCR5 PLD3 ATP8B2 PLA2G2D PLD1 NAPEPLD ATP8B3 PLA2G1B PLA2G5 ATP11C
